Disease: peroxisome biogenesis disorder 5B
Species: Homo sapiens
Database: Alliance of Genome Resources disease annotations
Description: A peroxisomal biogenesis disorder that is characterized by the overlapping phenotypes of neonatal adrenoleukodystrophy and infantile Refsum disease and that has material basis in homozygous or compound heterozygous mutation in the PEX2 gene on chromosome 8q21.
Identifier: DOID:0081434
Synonyms: PBD5B
Parent terms: is a autosomal recessive disease; is a peroxisomal biogenesis disorder
Evidence codes: IAGP association of genotype and phenotype

Associated genes (1):
- PEX2 (peroxisomal biogenesis factor 2): implicated, IAGP
